Organism: Homo sapiens
Source: Harmonizome dataset TISSUES Curated Tissue Protein Expression Evidence Scores
Set type: tissue
Association: protein-tissue associations by integrating evidence from manual literature curation
Measurement: association by literature curation

Genes (3554):
A2M AADACL2 AADACL3 AARS1 AASDH AASDHPPT AATF ABCA12 ABCB7 ABCB8 ABCB9 ABCC13 ABCF3 ABCG2 ABHD10 ABHD13 ABHD14B ABHD17C ABHD2 ABI1 ABI2 ABI3 ABI3BP ABR ABRAXAS1
ABRAXAS2 ABTB2 ACADVL ACAP2 ACBD3 ACBD4 ACD ACE ACER2 ACER3 ACKR3 ACOT2 ACOT4 ACOT7 ACOT9 ACOX1 ACOXL ACP1 ACP2 ACP3 ACP5 ACSL3 ACSL4 ACSS1 ACTB
ACTG1 ACTL6A ACTN1 ACTN4 ACTR1B ACTR6 ACVR1 ACVR1B ACVRL1 ACYP1 ADA ADAM10 ADAM12 ADAM15 ADAM9 ADAMTS18 ADAMTS9 ADAMTSL4 ADAR ADCK1 ADCY4 ADCYAP1R1 ADD2 ADGRE1 ADGRE5
ADGRG1 ADGRG6 ADH4 ADHFE1 ADI1 ADNP2 ADPRM ADRA1D ADRB1 ADRB3 ADSS1 AFAP1L2 AFF1 AFF2 AFF4 AGA AGAP1 AGFG1 AGFG2 AGGF1 AGO1 AGPAT3 AGPAT5 AGTPBP1 AGTR1
AGTR2 AHCTF1 AHCY AHCYL1 AHNAK AHR AHRR AHSA1 AHSG AHSP AIF1L AIMP2 AJUBA AK2 AK3 AK6 AKAP11 AKAP12 AKAP17A AKAP19 AKAP8L AKR1B1 AKT2 AKTIP ALAD
ALAS2 ALB ALCAM ALDH3B2 ALDH4A1 ALDH7A1 ALG13 ALG2 ALG3 ALG5 ALG6 ALKBH4 ALKBH7 ALPG ALPK1 ALPP ALS2CL AMD1 AMFR AMOT AMOTL2 AMPD2 AMZ2 ANAPC1 ANAPC11
ANAPC15 ANAPC4 ANGPT2 ANGPTL1 ANGPTL4 ANKRD17 ANKRD33 ANKRD46 ANKRD49 ANO6 ANP32D ANTXR1 ANTXR2 ANXA2 ANXA4 ANXA5 ANXA8 ANXA8L1 AOAH AOC3 AP1AR AP1M2 AP1S1 AP2M1 AP3D1
AP3S1 AP4S1 AP5S1 APEX1 APH1B APLP2 APOBR APOL1 APOL2 APOL3 APOL4 APOL5 APOL6 APOM APRG1 ARAF ARB2A ARF1 ARF3 ARF4 ARF6 ARFGAP3 ARFRP1 ARHGAP12 ARHGAP17
ARHGAP25 ARHGAP26 ARHGAP45 ARHGEF1 ARHGEF15 ARHGEF3 ARHGEF39 ARHGEF5 ARHGEF6 ARID3A ARID5B ARL1 ARL17A ARL17B ARL2 ARL4A ARL5A ARL6IP1 ARL6IP5 ARL8A ARL8B ARMC1 ARMCX2 ARMH4 ARPC1A
ARPC2 ARPC4 ARPC5L ARPP19 ARRDC3 ARRDC4 ARSB ASAP2 ASB1 ASCC1 ASF1A ASMTL ASNSD1 ASPG ASTE1 ATAD1 ATAD2 ATAD3B ATF4 ATF5 ATG10 ATG16L1 ATG4B ATG4C ATG4D
ATG5 ATG7 ATG9B ATIC ATOH8 ATOSB ATP13A2 ATP13A3 ATP1A1 ATP1A2 ATP1B3 ATP4A ATP5F1B ATP5F1C ATP5IF1 ATP5MF ATP5MG ATP5MJ ATP5PD ATP6V0A1 ATP6V0A2 ATP6V0E1 ATP6V0E2 ATP6V1D ATP6V1G1
ATPAF1 ATRAID ATRIP AUNIP AUP1 AURKC AVEN B3GALT1 B3GAT3 B3GNT1 B3GNT3 B4GALT1 B4GALT7 BABAM1 BACH1 BAG3 BAGE3 BAIAP2 BAIAP2L1 BATF2 BAZ1A BAZ2A BBS1 BBS2 BCAM
BCAT2 BCHE BCKDHB BCKDK BCL2A1 BCL6B BCL7A BCL7B BCO2 BET1 BIRC2 BIRC3 BLOC1S2 BLOC1S4 BLOC1S6 BLVRA BMAL2 BMF BMP1 BMP4 BMP7 BMPER BMPR1A BNIP3L BNIPL
BRAF BRAT1 BRCC3 BRD4 BRD9 BRF2 BRMS1 BRWD1 BSPRY BTD BTG2 BTK BTN2A1 BTN3A2 BUB1B BUB3 BYSL BZW2 C11orf68 C14orf180 C14orf93 C1D C1GALT1C1 C1QL1 C1QL3
C1QTNF6 C2orf15 C5AR2 C6orf120 C6orf89 C8orf44 C9orf78 CA4 CA5A CAAP1 CAB39L CALCA CALCR CALCRL CALD1 CALHM4 CALHM5 CALM1 CALM2 CALM3 CALML4 CALR CAMKK2 CAMSAP1 CAMTA2
CAND1 CANX CAPG CAPN1 CAPN15 CAPN2 CAPN6 CAPZA1 CARD8 CARHSP1 CASK CASKIN2 CASP4 CASP5 CASS4 CAST CAT CATSPERB CAVIN1 CBR1 CBR3 CBR4 CBX3 CBX5 CC2D1B
CCAR1 CCAR2 CCDC136 CCDC167 CCDC184 CCDC47 CCDC59 CCDC80 CCDC91 CCKBR CCL11 CCL13 CCN1 CCN2 CCN3 CCNB1 CCNB1IP1 CCNB3 CCND1 CCND2 CCND3 CCNDBP1 CCNE1 CCNL2 CCP110
CCPG1 CCR7 CCRL2 CCSAP CCSER2 CCT5 CCZ1 CCZ1B CD109 CD209 CD274 CD300A CD300LF CD300LG CD34 CD36 CD63 CD68 CD69 CD84 CDC14A CDC14B CDC23 CDC34 CDC37
CDC42 CDC5L CDCA3 CDCA7 CDCP1 CDH1 CDH5 CDIPT CDK11A CDK13 CDK16 CDK2 CDK5RAP1 CDK5RAP3 CDK7 CDKAL1 CDKN1C CDON CDS1 CDYL CEACAM19 CEBPB CEBPD CEBPG CENPC
CENPN CENPO CEP128 CEP135 CEP20 CEP250 CEP290 CEP57 CEP63 CEP72 CEP85 CEPT1 CERT1 CES1 CETN2 CFAP263 CFAP298 CFAP410 CFD CFDP1 CFL1 CFL2 CFLAR CGA CGB3
CGB5 CGB7 CGB8 CGNL1 CHAMP1 CHAT CHCHD1 CHCHD7 CHD3 CHD7 CHFR CHID1 CHMP1A CHMP4A CHMP5 CHPT1 CHRAC1 CHST1 CHST2 CHST3 CHSY3 CHTF18 CHTF8 CHTOP CHURC1
CIAO2B CIAPIN1 CIB1 CIRBP CISH CKAP4 CKLF CLC CLCN2 CLCN7 CLDN14 CLDN6 CLDN7 CLDND1 CLEC1A CLEC2D CLEC3B CLEC4M CLEC7A CLIC5 CLINT1 CLK3 CLMN CLN3 CLN5
CLOCK CLP1 CLPP CLPTM1 CLU CMA1 CMAS CMBL CMKLR1 CMKLR2 CMTM3 CMTM7 CMTR2 CNBP CNIH1 CNIH4 CNKSR1 CNN1 CNN2 CNN3 CNNM2 CNNM4 CNOT1 CNOT12 CNOT2
CNOT4 CNOT7 CNPY3 CNPY4 CNTN2 COA3 COBL COBLL1 COG3 COG4 COG8 COL14A1 COL15A1 COL16A1 COL18A1 COL1A2 COL23A1 COL3A1 COL4A1 COL4A2 COL4A5 COL5A1 COL5A2 COL5A3 COL6A1
COL6A2 COL6A3 COL7A1 COLEC10 COLEC12 COMT COPG1 COPS4 COPS6 COPS7A COPZ1 COQ10B COQ6 COQ7 COQ8B COQ9 CORO1B CORO2A CORO6 COTL1 COX15 COX16 COX4I1 COX4I2 COX7A2L
CPAMD8 CPD CPM CPNE2 CPOX CPPED1 CPQ CPVL CRABP2 CRACR2B CRAT CREB3 CREB3L2 CREB5 CREBZF CREG1 CREM CRH CRISP3 CRK CRNKL1 CRTAP CRYBA2 CRYBG1 CSE1L
CSF1 CSF1R CSF2RA CSF3R CSGALNACT1 CSGALNACT2 CSH1 CSH2 CSHL1 CSN2 CSNK1A1 CSNK1D CSNK1E CSRP1 CSRP2 CST3 CSTB CSTF2T CSTF3 CTAG2 CTBP2 CTBS CTCF CTDP1 CTDSP1
CTDSPL2 CTNNB1 CTNS CTPS2 CTSA CTSB CTSS CTTN CTTNBP2 CTU2 CUL4B CUL5 CUTA CUX1 CUX2 CWC22 CWF19L1 CXCL9 CXCR1 CXCR2 CXXC5 CYB561A3 CYB5B CYB5D1 CYB5R2
CYB5R3 CYBRD1 CYFIP1 CYLD CYP11A1 CYP19A1 CYP1A1 CYP27A1 CYP3A7 CYP4B1 CYP4F12 CYP4F2 CYP4F3 CYP4V2 CYP7A1 CYREN CYRIA CYRIB CYSLTR2 CYTH3 D2HGDH DAAM1 DAB2 DACT1 DACT2
DAG1 DAGLB DAPK1 DAPP1 DAXX DBNDD2 DCAF11 DCAF13 DCD DCLRE1B DCP1A DCPS DCTN2 DCXR DDAH2 DDB1 DDB2 DDC DDHD2 DDOST DDR1 DDT DDTL DDX18 DDX19A
DDX20 DDX21 DDX27 DDX28 DDX31 DDX41 DDX54 DEAF1 DEDD DEFB4A DEGS1 DENND1A DENND2D DENND5A DEPDC1 DEPDC1B DEPDC5 DEPP1 DERL3 DET1 DGCR2 DGKE DHCR24 DHDDS DHPS
DHRS12 DHRS4 DHX15 DHX30 DHX32 DHX38 DIDO1 DIMT1 DIO2 DIO3 DIP2A DIP2C DISP1 DLAT DLK1 DLL4 DLX3 DLX4 DLX5 DMAP1 DMD DMTF1 DNAH1 DNAJA1 DNAJA2
DNAJA3 DNAJB1 DNAJB11 DNAJB14 DNAJB6 DNAJC10 DNAJC11 DNAJC13 DNAJC4 DNAJC8 DNALI1 DNASE1 DNM1P46 DNMT3L DNPEP DOCK1 DOP1B DPCD DPH5 DPH7 DPM1 DPP4 DPP8 DPP9 DPYSL2
DQX1 DRAM1 DRC9 DSC2 DSCC1 DST DSTYK DTNBP1 DUS3L DUS4L DUSP12 DUSP18 DUSP5 DUSP9 DYNC1H1 DYNC1LI2 DYNC2H1 DYNLRB1 DYNLT3 DYNLT4 DYRK2 DYSF E2F5 E2F6 EBAG9
EBP ECD ECE1 ECHDC2 ECHDC3 ECHS1 ECI1 ECI2 EDA EDARADD EDC3 EDEM2 EDEM3 EDN1 EDN3 EDNRA EDNRB EEF1E1 EEF1G EFCAB14 EFEMP2 EFHD1 EFL1 EFNB1 EGFL6
EGFLAM EGFR EHBP1 EHD2 EHD4 EHHADH EIF1AX EIF2AK1 EIF2AK2 EIF2S1 EIF2S2 EIF3B EIF3C EIF3CL EIF3D EIF3G EIF3J EIF3K EIF3L EIF4A3 EIF4E EIF4E2 EIF4EBP1 EIF4EBP2 EIF4ENIF1
EIF4G1 EIF5A EIF6 ELK3 ELN ELOA ELOB ELOVL6 ELP2 ELP5 ELSPBP1 EMB EMC1 EMC4 EMC6 EMC8 EMCN EMD EME1 EML2 EMSY ENAH ENDOD1 ENDOU ENG
ENKD1 ENO1 ENO2 ENOPH1 ENOSF1 ENPEP ENPP1 ENSA ENTPD1 ENTPD6 EOGT EPC1 EPC2 EPCAM EPG5 EPHA1 EPHX1 EPHX2 EPM2AIP1 EPN2 EPN3 EPOR EPRS1 EPS8 EPS8L1
EPS8L2 EPX EPYC ERBB3 ERCC3 ERCC6L2 ERG28 ERGIC3 ERI2 ERLEC1 ERMAP ERMARD ERRFI1 ERVFRD-1 ERVW-1 ESAM ESM1 ESR1 ESRP1 ESRP2 ESRRG ETFB ETFDH ETS2 EVA1A
EVI2B EVI5L EWSR1 EXOC2 EXOC3L2 EXOC7 EXOSC10 EXOSC2 EXPH5 EXT1 EXTL3 EZR F5 FAABTP FABP5 FADD FAH FAM110A FAM120A FAM120B FAM156A FAM162A FAM171B FAM174B FAM20A
FAM220A FAM3B FAM50A FAP FAR2 FARP1 FARP2 FARS2 FARSB FASTKD2 FASTKD3 FAU FAXDC2 FBH1 FBL FBLIM1 FBLL1 FBLN5 FBN1 FBN2 FBXL3 FBXO25 FBXO27 FBXO3 FBXO31
FBXO33 FBXO5 FBXW5 FBXW7 FCGR2B FCGR2C FCGR3A FCGR3B FCGRT FCHO2 FCN3 FCRLB FDX1 FECH FEM1A FEM1B FER1L4 FERMT2 FETUB FGD5 FGD6 FGF2 FGF22 FGF3 FGF5
FGF8 FGFR1 FGFR2 FGG FGGY FHL2 FIBIN FIBP FIP1L1 FKBP1A FKBP2 FKBP4 FLAD1 FLI1 FLNB FLOT1 FLT1 FLT4 FLVCR2 FLYWCH1 FMC1 FMO5 FMOD FMR1 FN1
FN3KRP FNBP1 FNDC3A FNDC3B FNDC5 FNTA FOCAD FOLR1 FOLR2 FOXB1 FOXF1 FOXN2 FOXO1 FOXO3 FOXP1 FOXRED1 FOXRED2 FPGS FPR3 FRA10AC1 FRAS1 FRAT2 FRMD3 FRMD6 FRS2
FRS3 FRZB FSTL1 FSTL3 FTL FTSJ3 FUBP3 FUCA1 FUCA2 FUT7 FXYD5 FYB1 FYN FYTTD1 FZD5 FZD6 G2E3 G3BP1 G3BP2 GAA GABARAPL1 GAGE2D GAK GAL3ST4 GALC
GALK2 GALNS GALNT10 GALNT11 GALNT18 GALNT7 GAN GANC GAPDH GAPVD1 GAR1 GATA2 GATA3 GATB GBA1 GBP1 GBP4 GCDH GCGR GCK GCM1 GCNT1 GCNT2 GCSH GDAP2
GDF15 GDF5 GDI2 GDPD3 GET4 GFER GFI1B GFM1 GFUS GGT1 GGT5 GGTLC2 GH1 GH2 GHR GHRL GIGYF1 GIMAP4 GIMAP5 GIMAP6 GINS2 GINS4 GJA4 GJA5 GJA9
GJB1 GJB3 GJB7 GK GLB1 GLIPR2 GLIS1 GLMN GLMP GLP1R GLS GLT8D1 GLTP GLUD1 GLYR1 GM2A GMFG GMPPB GMPR GMPR2 GMPS GNA12 GNAQ GNB2 GNB4
GNG5 GNGT1 GNLY GNMT GOLGA2 GOLGA3 GOLGA4 GOLGA5 GOLGA7 GOLPH3 GOLPH3L GORASP1 GOSR1 GP1BA GP1BB GPAA1 GPANK1 GPBAR1 GPCPD1 GPD1 GPD1L GPER1 GPHRA GPHRB GPR137
GPR157 GPR183 GPR20 GPR31 GPR34 GPR82 GPR87 GPRC5B GPRC5C GPS1 GPSM3 GPX1 GPX3 GRAMD1C GRAMD2B GRB2 GREB1L GRHL1 GRHL2 GRIK3 GRPEL1 GRPEL2 GSDMB GSK3B GSKIP
GSR GSTA3 GSTK1 GSTM1 GSTO1 GSTZ1 GTF2A1L GTF2F2 GTF2H4 GTF2IRD1 GTF2IRD2 GTF3C3 GTF3C4 GTSE1 GUCA2A GUCA2B GUCY1A1 GUCY2C GUK1 GULP1 GUSB GXYLT1 GYG1 H1-0 H1-1
H2AC11 H2AC12 H2AX H2BC13 H3-4 H4C1 H4C11 H4C12 H4C13 H4C14 H4C15 H4C16 H4C2 H4C3 H4C4 H4C5 H4C6 H4C8 H4C9 HAAO HACD3 HACE1 HACL1 HACL2 HAPLN1
HAUS1 HAUS4 HAUS8 HAVCR2 HBA1 HBA2 HBG1 HBG2 HBS1L HDAC6 HDDC2 HDLBP HEBP2 HECA HECTD4 HEMGN HEMK1 HERC2 HERC6 HERPUD1 HERPUD2 HEY1 HGF HGS HGSNAT
HIC2 HIF1A HIGD1A HIGD1B HIKESHI HK1 HK2 HLA-G HLCS HM13 HMG20B HMGA1 HMGB2 HMGCS1 HMGN4 HMGXB3 HMOX2 HNRNPA0 HNRNPAB HNRNPC HNRNPD HNRNPDL HNRNPF HNRNPH3 HNRNPLL
HNRNPM HNRNPR HNRNPU HNRNPUL1 HOOK1 HOXA7 HOXB2 HOXB3 HOXB4 HOXB6 HOXB8 HOXB9 HPGD HPGDS HPS1 HPS3 HPS5 HPSE HRH1 HRH4 HS2ST1 HS3ST3B1 HS3ST5 HS6ST2 HSD11B2
HSD17B1 HSD17B12 HSD17B7 HSD3B1 HSH2D HSP90AA1 HSPA12B HSPA4 HSPA8 HSPBAP1 HSPBP1 HTATSF1 HTR1B HTR1D HTR2C HTR7 HTRA1 HTRA4 HUWE1 HYAL2 HYCC1 HYPK IARS2 ICAM4 ID1
IDH1 IDH3B IDH3G IDO1 IER3 IFFO1 IFI30 IFI6 IFNA2 IFRD2 IFT25 IFT43 IFT74 IGBP1 IGDCC3 IGF1R IGFBP1 IGFBP2 IGFBP4 IGFBP5 IGFBP6 IGHG2 IKBKG IL10RA IL12RB1
IL17RA IL1R1 IL1RAP IL2 IL22RA2 IL33R IL36B IL36RN IL37 IL6ST ILF2 ILF3 ILK IMMT IMP3 IMP4 IMPA1 IMPDH2 ING3 ING4 ING5 INIP INMT INO80E INPP5A
INPP5B INPP5F INSIG1 INSL4 INSR INTS5 INTS6 IPO13 IPO4 IPO9 IQGAP1 IQSEC1 IRAG1 IRAK1 IRF1 IRF6 IRX4 ISM2 ITCH ITGA2B ITGA5 ITGB1 ITGB3 ITGB3BP ITGB6
ITGB8 ITGBL1 ITIH4 ITLN1 ITM2A ITPKC ITPRID2 ITSN1 ITSN2 JAG1 JAM2 JHY JKAMP JPT1 JTB JUNB JUP KANK2 KANK4 KANSL2 KANSL3 KARS1 KAT14 KAT5 KBTBD8
KCNE5 KCNIP2 KCNJ11 KCNJ6 KCNJ8 KCNK5 KCNMA1 KCNN4 KCNQ5 KCTD14 KCTD21 KCTD3 KDELR1 KDELR2 KDF1 KDM4A KDR KDSR KHNYN KIAA0319L KIAA0586 KIF15 KIF1B KIF5B KIFAP3
KIFC3 KIR2DL3 KISS1 KIT KLC3 KLF10 KLF11 KLF12 KLF4 KLF5 KLF6 KLF7 KLHDC2 KLHDC3 KLHL25 KLHL27 KLHL5 KLRD1 KMT2A KMT2B KMT5B KRT18 KRT19 KRT23 KRT7
KRT8 KRTAP1-5 KRTAP26-1 KYAT3 L2HGDH L3MBTL2 L3MBTL3 LACTB LAD1 LAMA2 LAMA5 LAMB4 LAMC2 LAMC3 LAMP1 LAMP2 LAMTOR2 LAMTOR3 LARP1 LARP4 LARP6 LAS1L LAT2 LBH LCMT1
LCP1 LDHA LDLR LEFTY2 LEP LEPR LEPROTL1 LGALS1 LGALS13 LGALS14 LGMN LGR5 LGTN LHX2 LHX4 LIFR LILRB4 LIMA1 LIMD2 LIMK1 LIMK2 LIMS1 LIMS2 LIN28A LIN7C
LINC00596 LIPA LIPG LMAN1 LMBRD1 LMNB1 LNPEP LNX1 LOXL1 LOXL2 LOXL4 LPAR6 LPCAT4 LPL LRIF1 LRIG1 LRP8 LRPAP1 LRPPRC LRRC1 LRRC32 LRRC40 LRRC59 LRRC8D LRRC8E
LSG1 LSM2 LSM3 LSM5 LSR LSS LTAP1 LTK LTN1 LTV1 LUC7L2 LUC7L3 LUM LVRN LY86 LYPD3 LYPD5 LYPLA1 LYPLA2 LYPLAL1 MACROH2A1 MADCAM1 MAEL MAF MAFF
MAFK MAGEA11 MAGED1 MAGED2 MAGOH MAGT1 MAL MAN1A2 MAN1B1 MAN2B1 MANSC1 MAOA MAP2 MAP2K5 MAP2K6 MAP3K3 MAP3K4 MAP4K1 MAPK11 MAPK14 MAPK6 MAPK7 MAPKAPK5 MARCHF2 MARCHF7
MASP1 MASTL MAT2B MAU2 MAVS MBD5 MBIP MBNL3 MBTPS1 MC5R MCL1 MCM10 MCM2 MCM5 MCM8 MCMBP MCOLN1 MCOLN3 MCTP2 MDH1 ME2 MEAK7 MECP2 MECR MED10
MED11 MED12L MED13L MED14 MED15 MED23 MED4 MED6 MEF2A MEFV MEG3 MEIS1 MEN1 MESD MEST METAP1 METAP2 METTL13 METTL2A METTL3 METTL5 MEX3D MFAP3 MFAP4 MFF
MFSD2A MFSD2B MFSD8 MGAT2 MGMT MIA MIB1 MICALL1 MID1 MID1IP1 MIDN MIGA1 MIGA2 MINDY1 MINDY3 MIS18BP1 MKLN1 MKNK1 MKRN1 MKRN2 MLF2 MLH1 MLST8 MMADHC MME
MMP11 MMP14 MMP15 MMP16 MMP25 MMP26 MMP7 MMP9 MMRN2 MNAT1 MNS1 MNT MNX1 MOB1A MOCS1 MORF4 MORF4L2 MORN3 MOS MOSPD1 MOV10 MPC1 MPDU1 MPHOSPH10 MPHOSPH8
MPI MPP1 MPV17L2 MPZL1 MR1 MRC1 MRGPRF MRPL13 MRPL18 MRPL22 MRPL27 MRPL28 MRPL32 MRPL33 MRPL34 MRPL37 MRPL38 MRPL42 MRPL48 MRPL51 MRPL52 MRPS17 MRPS18B MRPS23 MRPS24
MRPS28 MRPS7 MRRF MS4A4A MS4A6A MS4A7 MS4A8 MSANTD4 MSC MSH6 MSI2 MSLN MSN MSRB1 MSTO1 MT-ATP8 MT1F MT1H MT1X MTAP MTCH2 MTERF1 MTERF4 MTFP1 MTG1
MTM1 MTMR10 MTO1 MTR MTRES1 MTUS1 MTX1 MUC15 MUC20 MUC5B MUM1 MVD MXD1 MXRA5 MYADM MYADML2 MYB MYBBP1A MYC MYCBP MYCL MYD88 MYEF2 MYH14 MYH9
MYL12A MYL12B MYL4 MYL6 MYL9 MYLIP MYLK MYO19 MYO1A MYO9A MYO9B MYOF MYORG NAA40 NAAA NAB2 NACA NACA3P NAF1 NAGA NAGK NAIF1 NANS NAPA NAPRT
NARF NASP NAV2 NBEAL2 NCAPD3 NCAPG NCAPH NCAPH2 NCBP1 NCCRP1 NCF1 NCF1C NCF2 NCK2 NCKIPSD NCOA2 NCOA4 NCOA7 NCOR2 NCSTN NDE1 NDOR1 NDRG1 NDRG3 NDST1
NDUFA10 NDUFA13 NDUFA2 NDUFA3 NDUFA5 NDUFA7 NDUFAF1 NDUFAF4 NDUFAF7 NDUFB1 NDUFB10 NDUFB2 NDUFB6 NDUFB8 NDUFB9 NDUFC1 NDUFC2 NDUFS2 NDUFS5 NEBL NECAB3 NECAP2 NECTIN3 NECTIN4 NEDD9
NEK2 NEK3 NEK6 NELFA NELFCD NEMF NEMP1 NES NET1 NEU1 NF1 NFE2 NFE2L2 NFE2L3 NFIL3 NFKBIZ NFX1 NGDN NGLY1 NGRN NHERF1 NHERF2 NHLRC3 NHP2 NID1
NID2 NIFK NIN NIP7 NIPA2 NIPAL1 NIPAL3 NIPSNAP3A NKAP NKD1 NKD2 NKIRAS1 NLE1 NLRP2 NLRP3 NLRP4 NLRX1 NMI NMNAT1 NMRK1 NMUR2 NNAT NOA1 NOB1 NOC2L
NOD1 NOG NOL10 NOL11 NOP16 NOP58 NOP9 NOS3 NOSIP NOSTRIN NOTCH2NLA NOTCH4 NOTUM NPAT NPC1 NPDC1 NPFFR2 NPM1 NPR1 NPS NPY4R NR1D1 NR1H2 NR1H3 NR2C2AP
NR3C1 NRDC NRF1 NRK NRM NRSN2 NRXN3 NSD3 NSFL1C NSMCE1 NSUN2 NSUN4 NSUN5P2 NT5C2 NT5C3A NT5DC3 NT5E NTHL1 NTN4 NTRK1 NUCB1 NUCKS1 NUDT14 NUDT15 NUDT21
NUDT4 NUDT5 NUDT8 NUMB NUP133 NUP214 NUP50 NUP58 NUP88 NUSAP1 NXF1 NXT1 NYNRIN OAT OBI1 OCM OCM2 ODAPH ODF2L ODR4 OGFOD2 OGFOD3 OGFR OLA1 OLAH
OLFML1 OLR1 OPHN1 OPRK1 OR7A17 ORC2 ORC4 ORMDL1 ORMDL2 ORMDL3 OSBP OSBP2 OSBPL6 OSCP1 OSER1 OSGEP OSMR OSTC OSTM1 OTOF OTOG OTOGL OTUB1 OTUD6B OVOL1
OVOL2 OXA1L OXGR1 OXLD1 OXSM P2RX1 P2RX2 P2RX7 P2RY1 P2RY11 P2RY13 P2RY2 P2RY6 P4HA3 PABPC4 PAEP PAF1 PAFAH1B2 PAFAH1B3 PAICS PAIP1 PAIP2 PAK1 PAK2 PAK4
PALLD PAMR1 PAPOLA PAPOLG PAPPA PAPPA2 PAQR8 PARD3 PARD6B PARD6G PARL PARN PARP2 PARP9 PAX4 PAXBP1 PBLD PCCA PCCB PCDH12 PCDHB11 PCGF2 PCID2 PCK2 PCLO
PCMTD2 PCNA PCOLCE PCSK2 PCSK6 PCYOX1 PDCD6IP PDE12 PDE4D PDE4DIP PDE5A PDE6D PDE8A PDGFB PDGFRA PDIA3 PDIA6 PDLIM1 PDLIM2 PDLIM5 PDXDC1 PDXP PDZD11 PEBP1 PECR
PELI1 PEPD PERP PEX14 PEX19 PFDN2 PFDN5 PFKFB3 PFKFB4 PFKP PFN1 PGA3 PGA4 PGAP2 PGAP3 PGC PGD PGF PGGT1B PGK1 PGM1 PGM2L1 PGM3 PGS1 PHACTR2
PHACTR4 PHC2 PHF1 PHF10 PHKG2 PHLDA1 PHLDA2 PHLDA3 PHLPP1 PHLPP2 PHYKPL PI3 PI4K2B PI4KAP2 PICALM PIGG PIGH PIGP PIGT PIGY PIK3AP1 PIK3R1 PIK3R2 PIP4K2A PIP4K2C
PIR PITRM1 PITX1 PITX2 PJA2 PKIB PKN1 PKN2 PKP2 PKP3 PLA2G2D PLA2R1 PLAC8 PLAC9 PLAGL1 PLAT PLAUR PLBD1 PLCB1 PLCB2 PLCL2 PLCXD1 PLEC PLEKHA5 PLEKHA7
PLEKHA8 PLEKHF1 PLEKHH1 PLEKHH2 PLEKHO1 PLGRKT PLIN2 PLIN3 PLK1 PLK3 PLOD1 PLOD2 PLPBP PLPP3 PLPP7 PLRG1 PLS3 PLSCR1 PLSCR3 PLTP PLXNA2 PMEL PMM2 PMPCB PNCK
PNISR PNMT PNN PNO1 PNPLA8 PNRC2 PODNL1 POF1B POGK POGLUT1 POGLUT3 POGZ POLD3 POLDIP3 POLI POLL POLM POLR1C POLR1E POLR2F POLR2H POLR2J2 POLR2J3 POLR2K POLR3B
POMGNT1 POMGNT2 POMP POP5 POP7 POT1 POU1F1 POU2F3 POU4F1 PPA2 PPAN PPAN-P2RY11 PPARD PPARG PPBP PPDPF PPHLN1 PPID PPIF PPIH PPIL3 PPM1F PPM1G PPME1 PPOX
PPP1CA PPP1CB PPP1CC PPP1R13L PPP1R15A PPP1R16A PPP2CA PPP2R1A PPP2R3B PPP2R3C PPP2R5C PPP4C PPP4R1 PPP4R3A PPP4R3B PPP6R2 PPP6R3 PPRC1 PRDM16 PRELID1 PRELID3B PRG1 PRG2 PRG4 PRKAA1
PRKAG1 PRKAG2 PRKAR2A PRKD1 PRKD2 PRKDC PRKG1 PRKRA PRLR PRMT6 PRMT7 PROM1 PRPF18 PRPF38A PRPF39 PRPF40A PRPH PRR11 PRR13 PRR16 PRRC2A PRRC2C PRRG1 PRRG4 PRSS23
PRSS36 PRSS53 PRSS8 PSAT1 PSD4 PSG1 PSG11 PSG2 PSG3 PSG4 PSG5 PSG6 PSG8 PSG9 PSMA1 PSMA7 PSMB2 PSMB3 PSMC4 PSMD1 PSMD10 PSMD6 PSME2 PSME3 PSPC1
PTAFR PTBP1 PTCD1 PTGDR2 PTGDS PTGER2 PTGER3 PTGFR PTGIR PTGS2 PTK7 PTN PTP4A1 PTP4A2 PTPA PTPN1 PTPN11 PTPN6 PTPN9 PTPRB PTPRC PTPRD PTPRE PTPRG PTRH1
PTRH2 PTTG1 PUM1 PUM2 PURA PUS3 PVR PXN PYCR1 PYGL PZP QARS QKI QPRT QRICH1 QRSL1 QSOX1 R3HCC1L RAB11FIP1 RAB12 RAB13 RAB14 RAB15 RAB17 RAB1A
RAB1B RAB21 RAB23 RAB29 RAB3GAP1 RAB5A RAB6A RAB7A RABAC1 RABGAP1 RACGAP1 RAD1 RAD18 RAD23A RAD51 RAD54B RAD54L2 RADX RAF1 RAG2 RAI14 RALBP1 RALGDS RAN RANBP10
RANBP6 RANGRF RAP1B RAP2B RAP2C RAPGEF1 RARB RARG RARS2 RASA1 RASSF7 RBBP8NL RBCK1 RBFA RBFOX2 RBL2 RBM10 RBM12 RBM22 RBM23 RBM26 RBM3 RBM33 RBM41 RBM5
RBM7 RBM8A RBP4 RBPJ RBPMS RBX1 RCAN3 RCL1 RCN2 RDH11 RDH13 RECQL RECQL4 REEP3 RELL1 RELL2 REN REV1 REXO2 RFC1 RFC2 RFC3 RFK RFT1 RFXANK
RGMB RGS19 RGS2 RHBDF1 RHCG RHOBTB1 RHOD RHOT1 RHOT2 RHPN2 RIC1 RIOK2 RIPK1 RIPOR1 RIPOR2 RMP64 RNASE1 RNASE11 RNASE3 RNASE6 RNASEL RND3 RNF111 RNF113A RNF126
RNF13 RNF135 RNF138 RNF144B RNF146 RNF149 RNF17 RNF170 RNF181 RNF19A RNF20 RNF214 RNF216 RNF25 RNF31 RNF44 RNH1 RNLS RNPEP ROBO1 RORA RPAIN RPE RPL10 RPL14
RPL22 RPL26L1 RPL30 RPL32 RPL35A RPL36 RPL6 RPL7A RPL8 RPL9 RPLP1 RPN2 RPRD1A RPRD2 RPS10 RPS11 RPS12 RPS13 RPS14 RPS15 RPS15A RPS16 RPS17 RPS18 RPS18P12
RPS19 RPS2 RPS20 RPS21 RPS23 RPS24 RPS25 RPS26 RPS27A RPS28 RPS29 RPS3 RPS3A RPS4X RPS4Y1 RPS5 RPS6 RPS6KA3 RPS6KB1 RPS7 RPS8 RPS9 RPTOR RRAD RRM1
RRM2B RRP36 RSAD1 RSBN1 RSBN1L RSL1D1 RSPO3 RTCB RTN4 RUSC1 RUSF1 RUVBL1 RUVBL2 RXFP1 S100A11 S100A6 S100P S1PR1 S1PR3 SACK1D SACK1H SACM1L SACS SAE1 SALL2
SAMD4A SAMHD1 SAP30BP SAR1B SARAF SARNP SARS1 SART1 SASH1 SAV1 SAYSD1 SBF2 SBNO1 SCAMP1 SCAMP3 SCARA3 SCARB2 SCARF1 SCCPDH SCD SCFD1 SCIMP SCIN SCN1B SCN3A
SCNN1A SCNN1G SCO1 SCOC SDC1 SDC4 SDCCAG8 SDHA SDR39U1 SDR42E1 SDR9C7 SDSL SEC13 SEC16A SEC16B SEC22B SEC23B SEC31A SEC61A1 SEC61G SEL1L3 SELE SELENOK SELENOW SELPLG
SEMA3F SEMA4A SEMA7A SENP1 SENP5 SENP7 SENP8 SEPHS1 SEPTIN6 SERAC1 SERBP1 SERF2 SERINC3 SERINC5 SERPINA1 SERPINA10 SERPINA11 SERPINA4 SERPINB13 SERPINB2 SERPINB6 SERPINB8 SERPINB9 SERPINC1 SERPINE1
SESN1 SETD2 SETD3 SF1 SF3A2 SFN SFSWAP SFT2D1 SFTPD SFXN4 SGCB SGCD SGMS1 SGPP1 SH2D3A SH2D3C SH3BGRL2 SH3BP4 SH3BP5 SH3GLB1 SHB SHC1 SHCBP1 SHISA5 SHTN1
SIDT2 SIGLEC15 SIGLEC6 SIGMAR1 SIL1 SINHCAF SIRPA SIRPB1 SIRPB2 SIRPG SIRT7 SKIL SKP2 SLC11A2 SLC12A6 SLC12A9 SLC13A3 SLC15A3 SLC16A10 SLC16A4 SLC16A5 SLC17A5 SLC19A1 SLC19A2 SLC19A3
SLC1A1 SLC1A4 SLC1A5 SLC20A2 SLC22A11 SLC22A4 SLC22A9 SLC23A1 SLC23A2 SLC25A24 SLC25A26 SLC25A3 SLC25A32 SLC25A36 SLC25A39 SLC25A46 SLC25A47 SLC25A5 SLC26A11 SLC26A2 SLC27A1 SLC27A2 SLC29A1 SLC29A2 SLC29A3
SLC2A11 SLC2A4RG SLC2A5 SLC30A2 SLC30A5 SLC30A7 SLC31A2 SLC35A3 SLC35A5 SLC35B2 SLC35C1 SLC35D2 SLC35E2A SLC35E2B SLC35E3 SLC35F6 SLC36A1 SLC37A4 SLC38A1 SLC38A9 SLC39A1 SLC39A3 SLC39A8 SLC39A9 SLC3A2
SLC40A1 SLC41A2 SLC43A2 SLC44A2 SLC49A4 SLC4A9 SLC52A1 SLC52A2 SLC52A3 SLC5A3 SLC5A6 SLC60A2 SLC67A1 SLC68A1 SLC6A15 SLC6A4 SLC6A6 SLC7A1 SLC7A11 SLC7A4 SLC7A5 SLC7A7 SLC7A8 SLC8A1 SLC9A1
SLC9A6 SLC9A8 SLFN5 SLMAP SLURP1 SLX1A SMAD1 SMAD2 SMAD3 SMAD4 SMAD6 SMAD7 SMARCD2 SMC2 SMC3 SMIM24 SMN1 SMN2 SMOC2 SMOX SMPDL3A SMTN SNAP23 SNAP47 SNF8
SNRNP200 SNRNP40 SNRNP48 SNRNP70 SNRPD1 SNRPG SNX1 SNX12 SNX13 SNX14 SNX17 SNX18 SNX2 SNX27 SNX4 SNX5 SOAT1 SOCS3 SOCS4 SOCS5 SOD1 SON SORBS1 SORBS3 SOS2
SOX10 SOX13 SOX15 SP100 SP140 SP6 SP7 SPAG7 SPARC SPATS2L SPCS1 SPG7 SPHK2 SPI1 SPIN2B SPINT1 SPINT2 SPINT3 SPON1 SPON2 SPOP SPP1 SPPL2A SPRR1B SPRY4
SPRYD4 SPTAN1 SPTLC1 SPTLC3 SQSTM1 SRD5A2 SREBF1 SRP54 SRPRA SRPX SRPX2 SRRM2 SRSF1 SRSF10 SRSF2 SRSF3 SRSF6 SRSF7 SRSF8 SSB SSBP3 SSR1 SSR4 SSU72 SSUH2
SSX1 SSX2 SSX2B ST3GAL1 ST3GAL3 ST3GAL4 ST3GAL5 ST3GAL6 ST6GAL1 ST6GALNAC3 ST6GALNAC4 STAC STAG1 STAP2 STAR STARD3 STARD7 STARD8 STAT1 STAT3 STAU1 STEAP3 STIM1 STK17A STK17B
STK24 STK26 STK38 STOML1 STOML2 STON1 STON1-GTF2A1L STOX1 STRA13 STRADB STRAP STRBP STRIP1 STS STT3B STX11 STX16 STX4 STX5 STXBP6 STYX SUCLA2 SUCLG2 SUCNR1 SUDS3
SULT1A1 SULT1A3 SULT1A4 SULT1C2 SULT2B1 SUMF1 SUMF2 SUMO1 SUPT4H1 SUPT6H SUPV3L1 SUSD1 SUSD6 SVEP1 SWAP70 SWSAP1 SYAP1 SYCP2L SYDE1 SYNCRIP SYNE1 SYNJ1 SYNJ2BP SYNM SYT8
SYTL5 TAAR1 TAC3 TACC2 TACO1 TACR1 TACR3 TACSTD2 TAF10 TAF11 TAF6 TAF9 TAGLN2 TANK TAOK1 TAOK3 TAPBPL TAX1BP1 TBC1D10B TBC1D19 TBC1D20 TBC1D23 TBC1D3 TBC1D3B TBC1D3F
TBC1D4 TBC1D7 TBCA TBCK TBK1 TBXA2R TCEA1 TCEA2 TCEAL1 TCEAL4 TCF15 TCF21 TCF7L2 TCP11L1 TDP1 TDP2 TDRD3 TEAD2 TECPR1 TECR TEK TELO2 TES TESPA1 TET2
TEX261 TF TFB2M TFCP2L1 TFDP2 TFG TFIP11 TFPI2 TFRC TGFB3 TGFBR1 TGFBR2 TGFBR3 TGIF1 TGIF2 TGM1 TGM2 TGOLN2 THBS1 THEM6 THOC2 THOC3 THOC5 THOP1 THPO
THRB THSD1 THSD4 THTPA THUMPD3 THYN1 TICAM2 TIGD5 TIMM13 TIMM17B TIMM21 TIMM50 TIMM9 TIMP2 TIMP3 TINAGL1 TINF2 TLCD1 TLE2 TLE5 TLL1 TLL2 TLR3 TLR4 TLR6
TLR7 TLR8 TLR9 TM2D2 TM2D3 TM7SF3 TMA16 TMBIM1 TMBIM4 TMBIM6 TMC5 TMCO1 TMCO6 TMED3 TMED5 TMED7 TMEM100 TMEM106A TMEM106B TMEM109 TMEM11 TMEM115 TMEM117 TMEM128 TMEM132A
TMEM138 TMEM139 TMEM140 TMEM144 TMEM14B TMEM14C TMEM154 TMEM168 TMEM176B TMEM177 TMEM178A TMEM182 TMEM184C TMEM192 TMEM205 TMEM216 TMEM230 TMEM25 TMEM254 TMEM258 TMEM268 TMEM33 TMEM39B TMEM40 TMEM41A
TMEM43 TMEM45B TMEM59 TMEM69 TMEM74B TMEM80 TMEM86B TMEM87A TMEM88 TMEM9 TMIGD2 TMLHE TMOD1 TMPRSS13 TMPRSS6 TMT1A TMUB1 TNFAIP2 TNFAIP8 TNFRSF11B TNFRSF12A TNFRSF1A TNFRSF21 TNFRSF25 TNFRSF8
TNFSF10 TNFSF12 TNFSF13B TNFSF15 TNFSF18 TNIK TNKS2 TNS4 TOLLIP TOPORS TOR2A TP63 TPBG TPCN1 TPD52L2 TPGS1 TPM1 TPM4 TPP1 TPST2 TPT1 TRA2B TRAM2 TRAPPC2L TRAPPC3
TRAPPC4 TRAPPC6A TRAPPC6B TRAT1 TREML2 TRERF1 TRHR TRIAP1 TRIM11 TRIM16 TRIM2 TRIM25 TRIM34 TRIM40 TRIM43 TRIM51 TRIM52 TRIM56 TRIM58 TRIM6 TRIM6-TRIM34 TRIM62 TRIML1 TRIML2 TRMO
TRMT1 TRMT10B TRMT112 TRMT13 TRMT2B TRMT61A TRMT61B TRMU TRNT1 TRPC6 TRPM7 TRPV6 TRUB2 TSC2 TSEN2 TSG101 TSKU TSLIG2 TSPAN14 TSPO TSPYL2 TST TTC1 TTC14 TTC3
TTC8 TTLL12 TTLL4 TTYH1 TUBB TUFM TUFT1 TUSC2 TUT7 TWF1 TWF2 TWIST1 TXLNA TXLNG TXN2 TXNDC11 TXNDC17 TXNRD1 TXNRD2 TYMP TYMS TYROBP TYW1 UBA1 UBA2
UBA3 UBA52 UBAC2 UBASH3A UBASH3B UBB UBC UBE2B UBE2D2 UBE2D3 UBE2E3 UBE2H UBE2I UBE2J1 UBE2J2 UBE2K UBE2M UBE2N UBE2Q1 UBE2Q2 UBE2W UBE3C UBN1 UBP1 UBQLN2
UBR1 UBR5 UBTF UBXN1 UBXN2A UCKL1 UCN UCP2 UEVLD UFC1 UFM1 UFSP2 UGDH UGGT2 UNC119B UNC45A UNC50 UNC93B1 UNG UNKL UPK3B UPP1 UQCC3 UQCC4 UQCR10
UQCRC1 UQCRH URB1 URM1 USB1 USP10 USP14 USP15 USP2 USP21 USP24 USP25 USP30 USP36 USP39 USP4 USP42 USP46 USP48 USP54 UTP15 UTP4 UXS1 UXT VAMP1
VAMP5 VAMP7 VASN VCAM1 VCAN VDAC3 VDR VGF VGLL1 VGLL4 VIM VIT VNN1 VOPP1 VPS11 VPS13A VPS16 VPS18 VPS26A VPS26B VPS33B VPS35 VPS39 VPS4B VPS53
VPS54 VPS8 VRK1 VSIG4 VTA1 VWA1 VWA2 VWF WARS1 WASH6P WASHC3 WASHC4 WBP11 WBP2 WDFY2 WDR1 WDR11 WDR26 WDR33 WDR41 WDR55 WDR70 WDR75 WFDC1 WIPF2
WIPI2 WNT10A WNT10B WNT16 WNT2 WNT4 WNT5A WNT6 WT1 WTAP WWC1 WWOX WWP2 WWTR1 XAF1 XBP1 XCL1 XCL2 XKRX XPA XPO1 XPO5 XPO6 XPOT XRCC3
XRCC6 XXYLT1 YAP1 YBX3 YEATS2 YIF1A YIF1B YME1L1 YOD1 YRDC YTHDF1 YTHDF2 YWHAE YWHAQ YWHAZ YY1AP1 ZBTB1 ZBTB17 ZBTB18 ZBTB21 ZBTB41 ZBTB6 ZC3H11A ZC3H14 ZC3H15
ZC3H7A ZC3HAV1 ZC3HC1 ZCCHC17 ZCCHC7 ZDBF2 ZDHHC13 ZDHHC16 ZDHHC17 ZDHHC18 ZDHHC24 ZFAT ZFP42 ZGPAT ZGRF1 ZKSCAN3 ZMYM4 ZMYM5 ZNF114 ZNF117 ZNF134 ZNF160 ZNF184 ZNF19 ZNF205
ZNF213 ZNF22 ZNF235 ZNF254 ZNF256 ZNF26 ZNF271P ZNF281 ZNF292 ZNF3 ZNF326 ZNF346 ZNF35 ZNF350 ZNF354C ZNF358 ZNF367 ZNF385A ZNF395 ZNF415 ZNF420 ZNF430 ZNF444 ZNF449 ZNF462
ZNF48 ZNF500 ZNF513 ZNF529 ZNF530 ZNF544 ZNF549 ZNF551 ZNF559 ZNF565 ZNF569 ZNF56P ZNF571 ZNF581 ZNF585B ZNF607 ZNF613 ZNF614 ZNF625 ZNF629 ZNF654 ZNF655 ZNF668 ZNF682 ZNF7
ZNF703 ZNF706 ZNF71 ZNF713 ZNF726P1 ZNF740 ZNF746 ZNF76 ZNF765 ZNF770 ZNF775 ZNF8 ZNF823 ZNF83 ZNF839 ZNF84 ZNF85 ZNF91 ZNFX1 ZRANB1 ZSCAN22 ZSCAN23 ZSCAN32 ZSCAN4 ZSWIM8
ZXDA ZXDC ZYX ZZZ3

Gene list: fetus
An unborn or unhatched vertebrate especially after attaining the basic structural plan of its kind; specifically: a developing human from usually three months after conception to birth. (BRENDA Tissue and Enzyme Source Ontology, BTO_0000449)
